sulfate transmembrane transport
Xenopus laevis, Gene Ontology annotations

The directed movement of sulfate across a membrane.

Identifier: GO:1902358
Synonyms: sulphate transport
Parent terms: is a inorganic anion transport; is a transmembrane transport; is a sulfur compound transport
Aspect: biological process
Evidence codes: IEA electronic annotation

Genes annotated directly: acts upstream of or within, IEA (8):
slc26a2.L, slc26a1.L, slc26a4.3.L, slc26a5.L, slc26a5.S, slc26a2.S, slc26a4.3.S, slc26a11.L
